Organism: Homo sapiens
Source: Harmonizome dataset JASPAR Predicted Human Transcription Factor Targets 2025
Set type: transcription factor
Association: target gene-transcription factor associations predicted using known transcription factor binding site motifs
Measurement: association by computational motif search

Genes (2500):
H3C7, H4C15, PRR20E, SLC39A13-AS1, OTUD6B, RAB9B, CHGA, CDH17, DSPP, IFNGR2, OR5H1, CLEC12B, PLA2G5, ZNF614, USP25, PSG8, DMAP1, DNAJC5, PRR23D2, TIPE2, TNFAIP8L2-SCNM1, TMPRSS11B, DPPA5, SCYL2, HSPA6,
SERPINA9, CASP5, MFAP5, IER5, DMRTB1, PCDHGA12, SYNGAP1, CLIC2, CT45A8, KLHL6, OR5AK2, OR4F17, OR14C36, CDH19, FTL, EPHX2, OR5T2, RAB33B, OPN1MW3, HOXC6, OPN4, IRF2-DT, ATP1A4, ARL5A, LDLR,
GIMAP4, SERPINI2, CTNNA2, PCDHGA6, OR8J3, CTSS, POLR1A, RPL15, TPD52L3, METAP2, MCEE, DEFB107B, SLFN14, TLL1, SLC24A4, GALNT3, FERMT2, FTO, ZNF518B, ARHGEF9, CFAP65, CLEC1B, TMPRSS11D, POLG2, LSG1,
STRADB, GCA, CFAP206, HLA-DQA2, GPR141, NANOS2, CLEC2A, FLRT2, RIMBP2, IFNA13, KRTAP13-4, FPGT-TNNI3K, DYNC1I2, CEP128, KEL, LDHB, FCRLB, HSPA1A, HSPA1L, UBE2E3, ANGPTL5, FABP2, ZSCAN22, ZNF547, ERMP1,
CHRNB1, DDR2, COL10A1, KRT222, NDUFS4, DPEP2, SGK3, MORF4L2, DEFB121, FEM1C, BACE2, PHC1, ATL1, DMAC1, OR51F2, HELB, OR8G5, TFEC, KIR3DL1, CSE1L, METTL2B, GABRA5, TRIM6-TRIM34, TMPRSS11F, CD200R1,
HMCES, TMEM14A, BORCS5, SELENOP, PRH2, SPPL2A, CDC5L, GPATCH2, IFNB1, IFNA2, NLRP4, MMP26, ATP1B4, MAL2, FDCSP, SLAMF8, LNX1, PLAC8, TMEM255B, DCUN1D5, SPMIP4, BCAS4, KIR2DS4, GSTO1, MS4A18,
PGAP1, ANGPT1, MPZ, XNDC1N, DNAH11, KRTAP27-1, FAM90A1, A1CF, DSG2, TUT1, ZC3HC1, ARMCX5-GPRASP2, GPR174, GRIA1, OR8H3, NKAIN3, ALG10B, FLII, CHURC1-FNTB, TTR, KRTAP11-1, SPATA17, OOSP4A, PTHLH, OR2L13,
DISC1, OR8H2, DNAJB7, SPRY1, NPRL2, AKAP4, CFH, SREK1IP1, CLHC1, CALHM4, P2RY10, MPHOSPH10, SLC25A36, RGSL1, CCRL2, AHR, SRC, USP17L10, FBF1, OR10A6, FMR1NB, GKN1, AP3B1, SPACA7, CTAGE8,
OR5H14, POLR1B, UBD, ACKR4, MYLK4, AKR1C1, IFIH1, IL23R, ARLN, SREK1, ATRIP, MARCO, OR2T1, DNAH17, SH3YL1, DSE, ZP3, USPL1, TSEN15, FSBP, COL17A1, UGT2A3, WNT8B, ZNF275, UGT2A2,
OR11H7, FAM149A, RAB3IP, RASSF9, IFNA14, SLC38A1, OR11L1, LRRIQ3, FPGT, DEF6, ENDOG, ZFYVE9, HSPB2, LTBP4, PBX4, NR4A1AS, HSBP1, CD99, ENTPD1, SCP2D1, AMBN, SCN10A, DNAJB8, TMC2, POLR1H,
UGT2B15, LRRN4, GPBP1, TTC27, CASP1, BAALC, SNRPN, GBP5, NRXN1, RAB37, ANKRD22, IFNK, OR2C1, APOLD1, CAPN3, MMP3, DCBLD1, CNGB1, OR4C11, MED10, CENPQ, MMUT, SIRT6, ANKRD24, LGALS16,
OR52M1, DEPDC4, EPYC, KLK9, CREB5, CHD4, TF, MANEA, ZDHHC1, INPP1, PRRG3, TMEM236, ABCB5, MAGOHB, CEACAM1, SLC26A7, LIFR, SAMD9L, UGT2B11, CBY2, NKAPD1, UTP14C, CT45A7, CCDC85A, EEF1AKMT4-ECE2,
G3BP1, TBX15, METTL2A, FAH, MIURF, PAPPA2, PSMA1, PDE3B, EPPIN-WFDC6, CFHR4, NRIP3, HLTF, KLK6, CLEC3A, CXCL13, NHSL2, DNAJB4, LIPK, ACTL8, ZNF564, AMY1C, GARS1, RASSF3, KRTAP15-1, SLPI,
ULK3, KCNJ8, PF4, PPM1A, GRIK5, SLC25A12, KIF9, EVC2, GSDMC, SNRPB2, NLGN4X, ALG13, OR2T4, GPX6, DCSTAMP, KRTAP8-1, IFNA5, MTERF2, FSCB, CD40LG, KLRB1, SPADH, TDO2, HBD, DCAF13,
CD109, TNNT1, COL6A5, VSIG4, FLG, UBXN11, CD52, TAAR2, BANK1, SP8, GNPDA1, PHYH, KDM5D, OR2L3, FOCAD, GNGT1, RPL39, TARP, SPINK5, IAH1, LECT2, TEX50, TRIO, ALKBH5, PSG11,
NT5DC4, MAGI3, PUM2, CYP19A1, FUT4, PIWIL4, IFNA6, FANCL, RNF121, POU6F2, SFI1, PTGR1, TOP2A, SRY, MYBL2, CD84, CTSO, MC2R, BCS1L, NGF, KRTAP9-1, ANXA4, OR5L2, CRNKL1, HLA-DQB2,
DOK2, OR9H1, LUZP2, ZNF454, RGS18, DPT, UTP23, SH2D2A, GZMB, OR10P1, CPAMD8, SLC22A2, NOL6, SMIM11, CERS6, PAFAH2, RUSC1, HDLBP, RUSF1, OSBPL3, CACNA1E, SPATA25, MOGAT3, OR10G9, MDN1,
MROH9, OR4M2B, MED23, ENPP3, OSR2, PRKCSH, CD5L, SLC39A8, GPC6, CEBPZOS, AGAP4, ZDHHC22, DNAJB13, CSTF2T, FUNDC1, ITLN2, CTSH, KIR2DS2, OR7C1, OR8B3, PRAMEF19, CCN5, INSIG1, H3C13, OR2A42,
RGS5, WASH8P, DST, BEND6, HOXC11, PYROXD1, AZIN2, OR14A2, OMG, NDUFB8, CSNK1A1L, MYBPC2, CDH20, CXCL11, GPX8, PANK2, HTR1E, SLC35A2, OR52I2, BASP1, POC1B-GALNT4, GK2, CEACAM8, RBM7, SACK1G,
SLC38A6, IFNAR2, DCAF11, CLDN24, CEP44, ANXA1, NOP58, ARF5, CDH11, RPS4X, MFAP2, RBM34, FGB, LIPJ, IFNG, LRRC17, SLC23A1, NTNG2, MSI2, BMP5, SLC12A5, SHOX, GFI1B, FYB1, CRYBA4,
DDC, ZBTB4, TMEM128, OR8B2, TFAP2B, POU1F1, WASHC4, TXLNA, CNKSR2, RTN3, CECR2, ZNF490, RB1CC1, OR1C1, NUP210L, DBI, VPS29, SLC17A4, BACC1, KIF5A, MDFIC, RPUSD4, SIRAL1, EAPP, H2AC11,
CHTF8, DERPC, ANO5, PIRT, MYH4, ZNF418, ZCCHC8, SLC26A4, MYH13, DNAH5, OR51I2, DARS1, OR5AS1, MOB4, DPPA3, ZNF8, DCK, HBS1L, OLR1, ZRANB2, FARSA, CTAGE1, APOD, AKAP17A, SLFN12L,
GCM1, ACTR3C, CEACAM4, ZNF491, PCTP, TRIM23, COPS3, SUPT20HL2, CEP41, KCNU1, PSMA6, PKD1, TMEM125, GRID2, KRT24, MRPL30, MMP28, IL33R, IL18R1, RCC1, B3GNT3, TSC22D2, SLC8A1, CTXN2, SKAP2,
PCDHB16, SNX11, PRSS38, PAPPA, LCE3A, MED12, CAPZA3, PLCZ1, AIG1, NARS1, GYPE, STC1, STMN2, CCDC7, CFAP70, ZNF160, TP63, ZNF451, CCDC85B, FAM81B, HECA, CTR9, LAMP2, EIF5AL1, DEFB104A,
CREB3L4, TMTC2, OIT3, L3MBTL3, PAGE4, RXFP1, THBS4, HIPK3, NLRP14, SWSAP1, CPE, WDR41, HTN1, BMPER, FCER1A, CWF19L2, SLC36A1, BRMS1L, SCCPDH, C8B, TMEM176A, OR6K6, ATXN3L, AQP4, KHDC4,
HIVEP2, MAP1LC3B2, ACTL7A, PCSK9, CSN1S1, HSFY2, FEZF1, PCDHB7, UBE4A, SEL1L, OPRPN, IFNW1, SYCP1, CXCL1, COX7B, CTAGE9, CTAGE6, SAXO5, FBXO28, PLN, PCDHA11, PPP2R3B, ZNF783, UBL4A, GTF2E1,
PROX2, SLFN12, KBTBD8, ARID4A, ETS1, HPGDS, S100A5, ZEB1, TMTC1, GPNMB, SNX24, HPX, USP50, ACE2, ZNF181, PNLIP, SERPINB7, STEAP3, PMIS2, MBD4, RNF212B, PLAC1, TEN1, SEMA3A, ZCCHC9,
EVPLL, ZNF284, P2RY8, TMEM95, MRC1, SHISAL2B, CTSZ, FRY, BCL7A, CHORDC1, STAT4, C1QTNF1, COL4A5, MYL12B, FGF13, DNAJA1, APTX, ART3, TSPYL4, ITPRID1, DTX4, VPS52, RPS18, ODAD3, ELF3,
CCDC154, AREG, HSPH1, TEKTIP1, RPS19BP1, EEPD1, ATP6AP2, SASH1, DAOA, PPID, SYNE4, RBM4B, DIS3L2, OR8I2, TIMM21, TBC1D19, FBXO47, DNAJB2, KLK13, CALCA, UBE2NL, OR8K3, PAPOLB, LGALS13, THBS1,
SRGN, PLEKHO2, COL7A1, MPND, VSTM2A, ZSWIM2, LMAN2L, NUP160, BAG4, ASB14, CNTN1, BUB1B-PAK6, PLS3, RBM15, LY6G5B, CBLN2, CPB2, MALRD1, HSPA9, TOGARAM2, RGS6, ZNF536, ZNF395, SPAG16, PARP4,
PSG3, GSTA5, KRT1, LTF, PPIAL4G, TEX47, SLC5A1, ZP4, COG5, CCDC127, POLR3GL, ANKRD34A, SLC35G2, PTH2R, PCDHGA2, IL21R, DTD1, OR4P4, CDHR3, ATXN7L1, RBM8A, OR1M1, ZBTB20, RBL2, RAB40AL,
STK31, MTARC1, PPP1R1C, ZNF839, SCEL, OR8B8, IL23A, TNIP3, IZUMO1R, STX19, PPIAL4E, PPIAL4D, ZKSCAN5, COL3A1, SMC5, BCL2A1, PKD2L2, WASL-DT, TMEM190, NDUFA10, PHF5A, TAFA3, KRT14, PEX13, OR52B4,
CD81, SP140, RNF148, ALDH8A1, EDNRA, ATG13, LYZL2, UBXN10, AGR3, UMOD, EIF1B, FGFBP3, TESPA1, FCGR2C, NAP1L3, FAM133A, OR2T27, OXA1L, OR10AG1, CD63, ZNF419, RRAD, SAP18, FANCC, SLC35A1,
LRRC70, PPIAL4H, CADM2, OTOP1, FCHO2, DYSF, TSLIG1, RBBP4, CTNNA3, TRIM49D2, NUP58, SLCO2B1, IZUMO1, INTS4, PLG, ITGA2, CCDC180, GSTA2, CFAP141, CLEC6A, FMC1-LUC7L2, OR10G4, ACTG1, POLE3, SSX1,
RGS2, OR2I1, ZNF107, GDF2, PCDHB5, MAP3K8, EIF3B, SNX8, KCNH8, PARP1, DEFB128, CHMP4C, SNW1, LRIG3, VGLL2, RERGL, H3Y2, LPIN1, CMKLR1, SLC5A11, CAMKK1, PRAMEF11, PRAMEF26, PANX1, CEACAM6,
RCBTB2, LAMB4, CNTNAP1, MAPRE2, PTGES3, PCDHA5, PCDHA6, GSTA1, IGFL1, PRSS58, SORBS3, HAAO, TGM4, IL17F, GLRA2, HTR3B, UGT3A2, MTHFD2, ADAM29, STX3, LCE2D, LY6G5C, PSG7, DUS4L, DUS4L-BCAP29,
SF3B4, OR13H1, KYNU, SPDYE6, YTHDC1, AKAP7, SNX2, NAGLU, GSG1, SKIC8, OR8D4, FAM170A, GJC3, NRK, PALLD, ACOD1, SPACA5B, DEFB106B, MAGED4, VWDE, NDUFA6, SSU72L3, RANBP3L, MTMR3, ELP2,
SLC39A6, REXO5, OPN3, CCDC77, KDM5A, NCAPD2, SELE, ALDH1A2, GART, SYT12, SRD5A1, NSUN2, PDZD7, ZNF613, SELPLG, TMEM238L, CDX1, RALGPS2, CRYGC, AP1G2, FUBP1, PHETA2, ABCB4, EGFL7, MAGEB17,
SLIT3, TLR2, KLF7, EXOC4, CCKAR, HSPA1B, METAP1, ADAM32, FOSB, ERGIC3, ROBO3, IGFL4, DUSP29, PSG5, DUSP3, SELENOM, TMEM140, IFNA7, TSPAN11, SMCO1, SATL1, ZNF711, ADA, RPL34, TOMM5,
SLC25A18, OR2M2, GDPD1, IL12B, EPDR1, OSGEPL1, OR5K2, HIGD1A, DNASE1L3, TP53BP1, SEPTIN7, OR9G9, KRT2, CDK3, SPINT4, ABCD2, STATH, KRT26, IL36B, OR5AL1, SIAE, GSTK1, URI1, SSB, P4HA1,
NCAM1, ELMOD3, RETSAT, SMARCA2, PPM1B, BECN1, MFGE8, TANK, CCDC121, XIRP1, XPNPEP3, ST13, TMF1, CSRP3, SPINK1, CCDC13, RNF180, PLEKHA1, AP1S1, DEFB4B, GJD3, GLB1L3, SMOC1, STAT1, OR2T33,
RPS7, NFKBIL1, PRAMEF6, TAF11L7, TAF11L6, TAF11L3, TAF11L4, MECR, ZFP36L1, IL31RA, OR5D16, JARID2, IFI27, ALG8, KCNG4, DAZ2, DAZ4, MRFAP1L1, DMWD, MRLN, SEL1L3, PATE1, PLA2G4A, RTCA, SUGT1,
IFNA21, SMIM21, TMEM8B, IL1RAPL1, DROSHA, ZC3H11C, GFRAL, SLC31A1, OR51E1, CCDC54, OR56B1, MARK2, KRT20, DDX1, MSANTD1, LGALS3, EIF2S3, CD80, AMY1A, GRXCR1, PNOC, ZNF382, ABT1, ZNF337, VPS53,
SEMA3E, SLC37A1, ANAPC15, HTR5A, ODF1, OR5H15, RTL4, RAVER1, UBXN1, SSU72L6, MGAT5, ZNF648, CRNN, UXT, MLIP, DYNC2LI1, TBR1, NDUFA9, AKAP3, CCNT1, ZFP57, EEFSEC, EGF, BTNL3, OR5B12,
ANKMY2, BLID, KMT2D, ARHGAP25, CCDC106, KBTBD12, CT45A10, OR4K17, RPA4, NOX3, OR7G2, TTLL3, ZNF646, ZNF668, E2F3, PRAMEF10, OR6C75, CDK5, CD163, ARSK, SKIC3, TNPO3, KCNJ18, SYN3, CLDN22,
PI3, TIPARP, OR4K2, IFNA17, TMEM267, AHCTF1, TMEM184C, SPRY2, FMN2, WAC, PNPLA6, SLC2A4, AHSG, MUC21, CPNE2, OR3A1, CCDC174, KCNK18, FBXO22, OCM2, PHLDB1, ACADVL, TCF19, CCHCR1, TAAR9,
SPAG17, ZNF431, FMNL1-AS1, STARD8, S100G, EIF4EBP2, DLX6, H2BK1, OPTC, IL2RA, MSANTD4, CATSPERQ, CCL2, GYPC, ELAPOR1, RAD51, KRTAP1-3, PRR5, TMEM225, CLTC, SAMD9, MOSMO, OR5H6, PRAMEF18, SLC6A16,
HNRNPA1L3, NFASC, ASCL3, GMNN, POLK, TAF11L13, LRMDA, TMCC2, PPP4R3C, FAM234B, TNFRSF17, NEU2, FAM120A, PRR9, ATG4B, THAP4, POLR3B, ZNF34, MBOAT1, RFPL2, OR9Q1, UBE2Z, RBM44, BCAP29, UQCC1,
KRABD1, MAP7D3, MAPKAPK5, HSPA5, HHLA2, PGBD4, GCNT3, DUT-AS1, GNG5, TRMT11, GALNT15, CENPE, PMPCB, NDFIP2, PODXL, KBTBD2, BANF2, DAB2, IL1A, IMPG2, NR2F2, ZPLD1, POLR2A, MRPS22, RTL9,
SYTL5, HPDL, CBLIF, PTP4A2, REXO4, TIAM2, SMG5, TMEM79, HOXC13, CXCL8, CCDC28B, HTN3, HSD17B7, CAPRIN1, PRXL2A, ACADL, H2AC4, SPATA9, THOC3, CA13, RBIS, TSBP1, CETN1, SLITRK6, PPP3CA,
LRRC28, ST8SIA1, DUT, OR4A15, RTP2, CARD18, MALSU1, IMP4, OPRD1, TMPRSS3, MSANTD5, FCGBP, MLLT10, YLPM1, SLC7A8, GNA14, CLDN20, RAD51AP1, FERRY3, PIH1D2, PMVK, TMEM101, EIF5B, FAM107B, LMNTD1,
XAGE2, AK2, OR8J2, PBX1, INHA, OR9A4, TMEM81, PM20D1, SPAM1, MDFIC2, CABIN1, DCLK2, TENM2, AP3S2, PCDHA3, DNAJC13, YJU2, SNRPB, LYPD5, PMP2, ZNF283, VEGFD, SPANXA1, SPANXA2, SPANXD,
ZNF81, ENKUR, CRIPT, WDR11, LGSN, ZNF485, COLEC12, NUTM2F, CCT6A, PSPH, FBXO8, IGSF11, TEX55, ZNF43, CYP4Z1, ZNF383, ZNF585B, OR1K1, BPGM, LAMB1, RHOJ, ADCY10, RNFT1, SMAP2, SRCAP,
OAS1, RNASE12, KRT19, PHKA2, IFI44L, MEP1A, GPA33, KLB, HLA-DRB3, NUDT9, DNAJC10, BTBD9, FAM117B, PLXNC1, FGD2, TOMM20, DDIT4, PA2G4, PKLR, SRSF10, SSPN, NPS, MBNL2, WIPF1, NAA40,
GJD4, ARHGAP31, CMKLR2, FLRT3, TMPRSS4, THYN1, ALDH1L2, TCTN1, SULT1A1, KLRC4, LRRC8C-DT, ARPP21, ASPM, GSN, GREM1, LIMK2, USP6, RUNX1, ITGA2B, TMEM135, GRB14, C8A, BNIP1, VNN1, POLR2F,
GOLGA1, CYP20A1, TIRAP, B3GNT2, PPBP, NMRK1, ERVV-1, MYOZ2, GPAM, UBXN4, PTPRQ, VSIG2, TM4SF20, AK7, ZNF23, CWC25, KRTAP1-5, ACTR3B, GARIN3, CCDC97, SOD3, S1PR3, MEP1B, CALR3, TRDMT1,
LGALS14, NKRF, TMEM170A, TNRC18, SEMG1, FNDC7, SLC35A3, DNAH6, SERPINA7, CCL4L2, ZBTB6, SPIC, MRE11, LRTM3, SLC9A1, MGST1, LCE1C, SERINC2, CNTNAP3, MFSD1, GHRH, CACFD1, FOXR1, SUCLG2, ORC5,
FER1L6, PICALM, ITGA1, PELO, OR10H4, DBN1, ARMS2, ASTE1, ZNF407, HAS2, HSD3B2, FANCD2OS, WDR46, GPR85, EXOC3L2, CSMD3, OR4A16, PPAN-P2RY11, ERLN, OTOS, LRRC59, ACRV1, OR4E2, OR10Z1, NRG4,
XYLT2, RGPD1, MMP9, HMX2, NLRP13, SERPINB10, CALHM6, OR4K15, SPRR2F, IQSEC3, NFIB, OR2T2, GNRH1, PEF1, FAM187A, GRM3, RNF41, KRTAP9-9, CSAG2, SMCO2, PRR27, FAM114A1, CETN2, GATC, TRIAP1,
CDC20B, IL9, GCH1, DMRTA2, HES7, PKIA, TMEM100, ZC3HAV1, PARP16, MBOAT7, OR4M1, RNF138, WDHD1, ETS2, SLC25A37, IQCF3, EDN2, CLVS1, HNF1A, ZNF552, SLC35B3, LHX5, DNAJC24, DCDC1, FAM229B,
MLXIPL, UGT8, MAGEB3, DLAT, CFHR3, DQX1, EPS8, SRFBP1, MRPS27, SGO1, ZNF710, RAB3C, OR8S1, ZNF442, MAP4K2, SPRR2A, ZNF83, OR1N2, GUF1, CAPNS2, TAF1A, IL7, CRIPTO3, CASZ1, RCAN2,
CD96, OR51L1, SLAIN1, MEPE, NSFL1C, CDC73, CAMK2A, TECPR2, LIMCH1, CINP, BMP8A, CAV1, ZBTB3, ANAPC7, SERPINH1, FAM228B, SF3B6, HTR3E, H3-7, SYBU, WFDC2, LMOD3, ERN2, IQCB1, TIGIT,
EPCAM, ZNF142, ESM1, ADAMDEC1, POU2AF2, ZNF541, UNC13A, PAX3, ZC3H11B, UBE2R2, RHOBTB2, CYP39A1, BAIAP2, ZBTB10, GFY, PTH2, PLAC8L1, PCDHGA3, MCUB, HAPLN2, CMPK1, INTS15, ZNF578, TEX101, TMCO6,
MITF, MMAA, ACD, MAP4K5, DHX37, PKD1L3, TINF2, WNT11, COX8A, STOML1, PML, CHODL, SEC11C, SPICP3, ZKSCAN2, TFEB, TAF6, PARPBP, NUP37, NCF2, OR4D11, ITIH6, RNASE3, TMEM25, KRT31,
KRT74, LENG8, ZNF214, OLIG1, BMP6, MAML3, TMEM35A, FANCI, TRIM49, GPR146, OR2B6, ATP6V1D, UTS2, TSNAX, SMAD5, H3-3A, SERINC3, SSX4B, AIMP1, MCF2, CS, HCK, BMP15, TAX1BP1, GSPT2,
FAM184A, EBNA1BP2, OR6C4, NEMF, UBASH3A, SPTLC3, CCDC30, TXNDC8, H2BC9, INAVA, OR4A47, PRPS1L1, SAMTOR, RAPGEF1, ZBTB5, STXBP6, MLKL, TMEM179B, PRDM14, PCDHA1, PRRG4, PEX26, WTAP, RGPD4, ZFX,
ALKBH1, SLIRP, TMEM26, DSTYK, ZNF223, EVI2A, SERTM2, HRNR, RAD51B, ENDOU, MAGEC3, DEFB119, RARA, GNAT3, PYCARD, MAGEB1, TLR10, RPL31, TAF11L12, TTPA, AMPD1, CSRP1, SDHC, TXNIP, AP4B1,
HSD17B10, GDF3, CRTAP, TYRP1, IZUMO3, E2F8, ABO, TPBG, OR1B1, KRT85, SP6, GJE1, GALNT14, NPRL3, SPANXN5, PRORP, CHIA, ICE2, GDAP2, DRC2, PDRG1, NDUFC1, CHRNA1, PTGR2, FBXO40,
ERCC4, CDH26, CCDC152, PRB3, STX4, PRRT1B, TRMT5, LMOD2, PEX11B, ZNF365, AP4E1, RUNDC3B, PFDN6, CCIN, TMEM37, ANGPTL3, DKK1, SRI, AMDHD2, ALKBH6, PGAM4, ZNF717, SLX9, POU3F4, VLDLR,
CLCA2, PECAM1, RAP2C, DYRK4, APH1B, FAM221A, TSNAX-DT, EIF2S2, YIPF7, SIAH3, IL18RAP, HTR1A, PCDHA12, LSM5, AVL9, MTX3, TAS2R4, LZTS1, NDUFV2, PRAM1, TPD52, GPD2, NOL3, ENTHD1, ZNF772,
CBX8, UBA5, CEP15, MPZL1, USO1, C5AR1, ARHGEF7, METTL25, OR10A4, PRRC2C, MRPS14, MIPOL1, OR11H6, BRPF3, IL4, HEATR3, GTPBP1, VPS8, ZNF749, MX2, GHR, UBL7, MZT2B, NEUROD4, MAP3K21,
KANSL1, TATDN3, SERPINA3, RAD54L2, CLDN8, CSTA, SPNS1, NTMT2, COBLL1, RELCH, CCNDBP1, CLIP1, PI4KA, SPAAR, MRGPRX2, ZKSCAN4, NUP93, NR1H3, SPATA18, RBM5, EDNRB, ERLIN1, GIMD1, RAB20, NKAP,
TOMT, OR4N4, OR4N4C, MTR, HDX, OR8J1, FOXA3, HEXB, KRT4, P2RY13, POU2F2, KIF14, MOAP1, LYSET, CD55, MBD3L5, STAT2, OR10H3, SIDT1, FAM13B, PDCD4, PNISR, OSTC, TEX264, AMT,
CHAC1, P4HTM, RNASE7, CFAP97D2, VBP1, OR10J5, H1-6, ZXDB, HS6ST2, PNLIPRP1, COL6A6, PLEKHM3, TRIM64B, PRKD1, DDX11, LARP7, SND1, SLC35D4, USP17L30, USP17L28, USP17L22, USP17L23, USP17L20, USP17L5, USP17L29,
USP17L26, USP17L27, USP17L24, USP17L25, USP17L15, USP17L13, BIRC7, CRYBA1, TRIM8, LMBRD1, AQP8, GLI3, MINAR2, EYA2, MMP13, GALNTL6, RBMY1D, TAF2, SLC13A4, DEFB109B, PATE2, TAF11L14, FUT1, FGF21, CDC27,
CCL16, ZNF221, SH3BGRL, ACOT9, PRRT1, IL15, FGF23, PFDN1, TREX1, CASP9, SNAI2, METTL18, GINS2, TICAM1, PRB2, CYP4A11, KRT28, SIGLEC11, AASDHPPT, SUPT6H, SLC5A6, FPR2, LRCOL1, NDUFA1, RNF113A,
DCAF8L1, FAM47E-STBD1, PBXIP1, AP2B1, GSTM4, LAMA2, SLFNL1, PPIG, SLC38A3, NDUFC2, NAB1, USP17L21, USP17L19, USP17L17, USP17L12, USP17L18, GDI2, POC5, GPR156, ZC3H8, GBP4, KRT13, SUB1, GPR52, SQSTM1,
PPFIA2, VCAN, RPS14, CDC42EP2, IGSF6, WDR3, SLC16A14, ABCA10, RAB43, OR6C65, UCHL1, GCSAM, FAM186A, ST7L, OR7G3, MYEF2, SLC12A1, GLRA3, LIPN, ZBBX, MID2, IFNE, PIGC, RNF43, RLIG1,
ADORA2A, CUX1, AGR2, TBC1D3K, KCNH5, GALNT18, STEEP1, LRRC37B, ANKRD1, UCN3, PCDHB2, DYNLT5, FBXO34, AKR1C4, MSANTD3, TRAF1, CCL5, MPP3, SEC24C, LAIR1, EXOSC3, TRIM43B, TAAR1, YIPF4, ZNF688,
USH1C, OR10X1, SDHD, TIMM8B, TNKS2, SUFU, TDRD5, COQ7, GIMAP7, CD302, KBTBD11, NANOGP8, GPR84, OR5B2, DYM, ERVK3-1, RPS19, YBX2, MIPEP, PRELID2, ALCAM, HOXC5, DPYD, ABRAXAS2, MPZL2,
BTN2A1, EFCAB10, NDRG1, STIM2, ESRRB, NUMB, CCDC175, MATCAP1, SDC4, GAGE12B, LRRFIP2, LOXHD1, IL36R, BMERB1, TMEM63B, RNF216, MAGEB2, TXLNG, VPS35L, PRKCQ, HSPBAP1, TSGA13, OR2J1, MCM3, ITIH2,
KIF24, NUDT2, LRBA, USP17L1, USP17L4, MMACHC, EDA2R, GLMN, OR52E1, FAM167A, PEDS1, SARS1, SCAND3, SNRNP70, DHRS7C, ARMH4, ACBD5, MRTFB, SH3GLB1, WWOX, DCN, PATE4, TRIML2, RHOH, F2R,
LCLAT1, MRRF, RBM18, LY6L, SINHCAF, RWDD1, ZBTB40, PIN4, ARMH1, ADH1B, GCNT7, SCGB1C2, HNRNPA2B1, HSPE1-MOB4, HSPE1, OR13D1, ARL14EPL, CHMP4B, GLI2, MYO6, TRA2B, ZNF280A, OCM, KCNC3, HLA-G,
NES, PRAMEF4, RBM23, KLHL8, FBXO15, KCNK1, SNX3, STIP1, LCE1B, CASR, LIMK1, TEX13D, GABRG1, PSD4, ACOT7, HEBP1, BUB3, UBFD1, EARS2, ZNF563, WNK2, OXGR1, UBR1, TAF7L, ZMYND8,
HIKESHI, OR10AC1, USP29, TASL, TAF13, IL31, FATE1, UBE2B, CDKL3, CXCL10, HSPA8, FOXN4, SPTBN5, QTRT2, CLK3, MNDA, SCN3A, IL12RB2, PGLYRP4, SDHA, CDH6, FKBP8, TMEM252, CCDC71, NFU1,
IFIT1B, EIF2B3, ALPK2, CPEB1, CLDN12, URM1, CNTF, TSPYL6, FAM227A, CBY1, ZNF696, PLA2G12B, LGALS9C, MCCC2, SLC2A2, RPL3L, SYNC, TXNDC9, AGBL5, ANGPTL7, DACT1, ASMT, ZNF175, DHCR7, GEMIN2,
PLEKHG1, MOB1B, ATP6V1G2, TGM7, TBC1D8B, BTNL8, OR4X2, OR10R2, MRPL48, MEI4, NT5C1B-RDH14, KRTAP20-2, IPPK, RNF103-CHMP3, KLHL10, WDR5, PCDHGA4, LRIF1, KCNMB3, CYP3A5, HIC2, CD86, VPS13B, COL4A6, LETM2,
CDC42SE2, BCL2L12, AGMO, BBS12, TECTB, TRIM69, NMT1, S100P, VPS26A, ERMAP, PKHD1, ZNF428, TACC2, AJM1, NSG1, FSD1L, SPMIP6, SPC25, ENGASE, ASPRV1, EML4, CPEB4, PCBD1, SETD5, LIPH,
CEPT1, ARHGEF3, NAT9, SLC38A12, MREG, TMEM235, DUSP16, MRPL51, KATNB1, RAPGEFL1, CT45A1, GRAMD1B, BBIP1, LOC124905743, SUGCT, MPLKIP, GRK1, SEZ6L, GKN2, DMD, PYHIN1, TMEM178A, KANSL2, ZNF326, MPP4,
HELLS, LRP8, PFN2, CFAP20DC, CD48, ATG16L1, RPL6, KLHL28, PSG2, MAMDC2, DDX5, OR2M3, MORC4, NTS, EED, FBXO25, VPS35, ORC6, KNCN, FCGR2B, OXER1, LENEP, NTM, ACTN2, AGBL3,
FAM47C, TRIM68, ATP2C1, CORO7-PAM16, DNAJA3, OR10V1, RAET1G, TMEM126A, GOLM1, SNX15, BAHD1, GPR55, PMF1-BGLAP, IMPG1, TNFRSF1B, HOXA1, TRUB1, ZNF436, EIF3F, ASAP2, OR52E2, MAPKAPK2, TRIM64C, SCTR, MMP19,
ETF1, KIF20B, CIMAP1D, DMRTA1, NTN4, PLIN1, MVB12A, BST2, ZDBF2, RIC3, CYP2C8, GOLGA6L22, GOLGA6L25, SOAT2, SYT9, LBP, PRAME, ICE1, LRRC18, GPN2, ASNS, VIPAS39, NXPE4, ABCF2, H2BC6,
ZNHIT1, SOX10, PLXNA4, FBXW10, SF3B5, SPEGNB, CCDC80, ASZ1, CAVIN2, EFCAB3, KAT2A, SDK2, HEMK2, MCM5, B3GALT1, ANKEF1, PTER, NRAS, SECTM1, LGR5, TNFRSF10D, DICER1, KRTAP10-10, KRTAP12-1, GLMP,
OAS3, BEST1, PDE12, GPR82, BBS2, PGF, SENP5, CDCA7L, FCMR, CIMIP1, GRXCR2, SNN, LRRC15, DHRS7, MTLN, LCN15, TBXT, ATP6AP1, SLITRK2, RNF32, CFLAR, AMBP, NUTF2, ATP8B3, BCL6,
OR56A4, SCAMP2, MOGAT1, ERMARD, DYNLT2, ODF2L, HSFX1, ZNF260, REEP3, GTF2H1, IBSP, SSX7, SSX2, OR6Q1, CREBZF, BCAN, CCND1, MUC15, DPEP1, UBE2K, ATP6V0D2, INO80C, ARL17B, PIGB, SCAP,
RARRES2, TRAF6, WLS, EFNA3, FARP1, EDEM1, HOOK3, IFNA4, IFNA10, ZNF582, WDR33, OR5T1, DCUN1D3, ERI2, STAB2, SCAF11, PPP1R3A, CCDC136, SLAMF1, MELK, PMEPA1, SMPX, PGAM5, CRYGD, PGPEP1L,
PDLIM1, OR8H1, HOMER2, KHDRBS2, LINGO4, HABP2, ETV4, TPRG1L, GTF3C3, SAMD7, NLGN1, SH3PXD2B, SNRNP27, P3R3URF, LNCEGFL7OS, KRT18, NIBAN1, SYK, SBDS, ZNF154, SEMA6D, SLC35D2, GIMAP5, EHF, ZMAT4,
SRBD1, ABHD1, UBB, ATF6, TNK2, LMX1A, RAB21, NT5DC2, PWWP3B, OR1J4, FBXL22, CARMIL1, CATSPER3, SON, RPL11, GIMAP1-GIMAP5, MYH8, SOCS2, DPM2, CMTM1, LIMS1, EEF1B2, NDUFS1, DEFB107A, CEP97,
HTR2B, COX7A2, SOD1, ARPC1A, GPR17, USP8, VRTN, ABCD4, SLC22A1, PRKCI, SLC46A1, OVCH2, ACIN1, RNF7, DEFB136, SPINK4, ZFAND2A, ASIC4, PMAIP1, CST1, SLC13A1, BSPH1, LSM1, TMEM139, MB,
GPX5, APOH, CAMK2G, STK25, KLHL38, ZNF416, CYP4A22, MEGF8, KIRREL1, KRTAP12-2, JAGN1, DCAKD, HMGCS1, C1QBP, SLC16A4, ZNF784, KIAA1614, NUBP2, OTOA, USP53, ANP32D, CDY1B, CDY2B, ZHX1, TYR

Gene list: HSF4
heat shock transcription factor 4. Heat-shock transcription factors (HSFs) activate heat-shock response genes under conditions of heat or other stresses. HSF4 lacks the carboxyl-terminal hydrophobic repeat which is shared among all vertebrate HSFs and has been suggested to be involved in the negative regulation of DNA binding activity. Two alternatively spliced transcripts encoding distinct isoforms and possessing different transcriptional activity have been described. [provided by RefSeq, Jul 2008] (NCBI Entrez Gene Database, 3299)
Link: https://ncbi.nlm.nih.gov/gene/3299
